Organism: Homo sapiens
Source: Harmonizome dataset DISEASES Experimental Gene-Disease Association Evidence Scores
Set type: disease
Association: gene-disease associations by integrating evidence from experimental studies
Measurement: genetic association by data aggregation from genome-wide association and other genetic association studies

Genes (15):
IFNL3, ITPA, DDRGK1, HLA-DQA2, DEPDC5, NPS, OLFM1, EFCAB14, SLC22A3, ARHGEF10L, SCG2, AK9, DNASE2B, EPHA7, CWH43

Gene set: hepatitis c
A viral infectious disease that results_in inflammation located_in liver, has_material_basis_in Hepatitis C virus, which is transmitted_by blood from an infected person enters the body of an uninfected person. The infection has_symptom fever, has_symptom fatigue, has_symptom loss of appetite, has_symptom nausea, has_symptom vomiting, has_symptom abdominal pain, has_symptom clay-colored bowel movements, has_symptom joint pain, and has_symptom jaundice. (Human Disease Ontology, DOID_1883)
